microRNA set: TUBA4A
Species: Homo sapiens
Database: miEAA, NPInter mature

microRNAs (11):
hsa-miR-320b, hsa-miR-320c, hsa-miR-320d, hsa-miR-330-3p, hsa-miR-423-5p, hsa-miR-4429, hsa-miR-450b-3p, hsa-miR-507, hsa-miR-541-3p, hsa-miR-557, hsa-miR-670-5p
